Phenotype: decreased proteasomal ubiquitin-dependent protein degradation
Species: Schizosaccharomyces pombe
Database: PomBase single-locus phenotype annotations
Description: A cellular process phenotype observed in the vegetative growth phase of the life cycle in which the occurrence of proteasome-mediated, ubiquitin-dependent protein degradation is decreased.
Identifier: FYPO:0004545
Synonyms: decreased proteasomal ubiquitin-dependent protein breakdown; decreased proteasomal ubiquitin-dependent protein catabolic process; decreased proteasomal ubiquitin-dependent protein catabolism; decreased proteasomal ubiquitin-dependent protein degradation during vegetative growth; decreased proteasome-mediated ubiquitin-dependent protein catabolic process; reduced proteasomal ubiquitin-dependent protein degradation
Parent terms: is a abnormal protein degradation during vegetative growth; is a decreased protein degradation

Genes whose perturbation gives this phenotype (4):
- alm1 (nucleoporin Alm1): alm1delta (deletion, gel electrophoresis) PMID:28974540
- rpn11 (proteasome regulatory particle lid subunit RPN11): pad1-1 (amino_acid_mutation, Not assayed or wild type, Other) PMID:9727008
- rpt2 (proteasome regulatory particle base subunit RPT2): mts2-1 (unknown, Not assayed or wild type, Western blot assay) PMID:8247131
- ump1 (proteasome maturation factor Ump1): ump1-ts (partial_amino_acid_deletion, Not assayed or wild type, microscopy) PMID:39473973; ump1-ts (partial_amino_acid_deletion, Not assayed or wild type, Western blot assay) PMID:39473973
